Charcot-Marie-Tooth disease type 4C
Homo sapiens, GenCC gene-disease validity submissions

Identifier: MONDO:0011113

Genes (1):
- SH3TC2 (SH3 domain and tetratricopeptide repeats 2): definitive (autosomal recessive, Ambry Genetics); definitive (autosomal recessive, ClinGen) PMID:14574644 PMID:16326826; strong (autosomal recessive, Labcorp Genetics (formerly Invitae)) PMID:8894708 PMID:20220177; supportive (autosomal recessive, Orphanet) PMID:20301514
